Compound: LEVOCABASTINE HYDROCHLORIDE
Species: Homo sapiens
Database: DSigDB
Evidence: approved drug, PubChem bioassay activity

Targets (1):
- HRH1 (histamine receptor H1)
